Curated Gene Ontology annotations of one organism
Evidence codes: EXP inferred from experiment

extracellular region (cellular component, GO:0005576)
- O76818 (PBAN-type neuropeptides): located in, EXP PMID:9753769

Organism: Agrotis ipsilon
